Organism: Mus musculus
Source: Gene Ontology annotations
Aspect: biological process
Evidence codes: IEA electronic annotation; ISO sequence orthology

Genes annotated directly (2):
- Aldh9a1 (aldehyde dehydrogenase 9, subfamily A1): involved in, IEA; ISO
- Maoa (monoamine oxidase A): involved in, ISO

GO term: serotonin catabolic process
The chemical reactions and pathways resulting in the breakdown of serotonin (5-hydroxytryptamine), a monoamine neurotransmitter occurring in the peripheral and central nervous systems, also having hormonal properties.
Identifier: GO:0042429
Synonyms: serotonin breakdown; serotonin catabolism; serotonin degradation
Parent terms: is a phenol-containing compound catabolic process; is a serotonin metabolic process; is a indole-containing compound catabolic process; is a primary amino compound catabolic process
